Organism: Homo sapiens
Source: Probes & Drugs

Targets (8):
- AR (androgen receptor): biochemical pActivity 6.2
- ESRRA (estrogen related receptor alpha): modulator
- ESRRB (estrogen related receptor beta): modulator
- ESRRG (estrogen related receptor gamma): modulator
- HIF1A (hypoxia inducible factor 1 subunit alpha): biochemical pActivity 9.0
- NR3C1 (nuclear receptor subfamily 3 group C member 1): agonist; biochemical pActivity 8.28; cellular pActivity 8.45; drug target
- PGR (progesterone receptor): biochemical pActivity 7.7
- SMO (smoothened, frizzled class receptor): agonist

Compound: FLUOCINONIDE
